GO term: 3-oxoacyl-[acyl-carrier-protein] reductase (NADPH) activity
Species: Caenorhabditis elegans
Database: Gene Ontology annotations
Description: Catalysis of the reaction: (3R)-3-hydroxyacyl-[acyl-carrier protein] + NADP+ = 3-oxoacyl-[acyl-carrier protein] + NADPH + H+.
Identifier: GO:0004316
Synonyms: 3-oxoacyl-[acyl-carrier protein] reductase activity; 3-oxoacyl-ACP reductase activity
Parent terms: is a oxidoreductase activity, acting on the CH-OH group of donors, NAD or NADP as acceptor
Aspect: molecular function
Evidence codes: IEA electronic annotation

Genes annotated directly (1):
- fasn-1 (Fatty acid synthase): enables, IEA
